Phenotype: chromosomal 5-methylcytosine DNA demethylation pathway
Species: Danio rerio
Database: ZFIN single-gene phenotypes, by affected structure or process
Description: A process that chemically modifies 5-methylcytosine (5meC) to make it a substrate for the base excision repair pathway, which then restores the unmodified cytosine.
Identifier: GO:0141166
Parent terms: is a DNA metabolic process
Aspect: biological process

Genes whose perturbation gives this phenotype (1):
- apc (APC regulator of WNT signaling pathway): (increased rate) apc<hu745/hu745> ZDB-PUB-101004-15
